Organism: Caenorhabditis elegans
Source: WormEnrichr library Phenotypes WormBase 2018
Set type: genes associated with a phenotype

Genes (270):
aars-2, acdh-4, act-1, act-2, act-3, adsl-1, agef-1, ain-1, alg-1, apb-1, apm-1, atp-3, B0250.3, B0250.7, B0280.9, B0511.6, bop-1, byn-1, C05C8.7, C23G10.2, C25A1.16, C27A2.12, C36B1.11, C42C1.3, C48B6.2,
C53H9.2, cars-1, ccdc-55, ccr-4, cct-1, cdc-25.1, cdc-48.1, cdc-48.2, cdk-12, ceh-6, cgh-1, copd-1, ctf-4, ctps-1, cyc-1, cyn-12, D1007.4, dbr-1, dhcr-7, dnj-22, E02H1.1, eat-6, eef-2, egl-45, eif-1,
eif-1.A, eif-3.B, eif-3.F, eif-6, elt-2, emb-9, erm-1, exos-3, exos-7, F10E9.4, F10E9.5, F13H8.2, F26E4.4, F27C1.3, F30A10.9, F31D4.2, F40F8.1, F42A8.1, F42C5.9, F49C12.12, F57B10.8, F58B3.6, fat-6, fat-7, fath-1,
fbf-1, fbf-2, fib-1, garr-1, gars-1, gldi-7, glit-1, glp-4, gop-2, gsox-1, gut-2, H06I04.3, haps-1, hda-1, hel-1, his-11, his-15, his-44, hmgs-1, hpo-39, hpo-41, hsp-2, icd-2, idha-1, ifb-1,
ima-3, imb-3, K01A6.4, K08E5.4, K12H4.3, kars-1, kin-2, larp-1, let-526, let-611, let-711, let-716, let-858, let-92, lin-35, lin-61, lpd-6, lpr-3, lsm-1, lsm-3, mdt-15, mdt-9, mex-5, mex-6, mrpl-10,
mrps-18B, mua-6, nbs-1, ncbp-1, ncbp-2, nhr-61, nifk-1, noah-2, nol-16, nol-53, nola-3, npl-4.1, npl-4.2, npp-10, npp-2, npp-4, npp-6, npp-7, nsf-1, nssp-4, nst-1, ntl-2.1, nxt-1, pafo-1, par-1,
pas-6, patr-1, pbs-2, pdcd-2, pept-3, pfd-6, pigb-1, pod-2, popl-1, ppm-1.G, pqn-41, pro-2, pro-3, R12C12.8, R151.8, R53.4, rae-1, ran-4, rbm-34, repo-1, rha-2, rnp-4, rpac-19, rpac-40, rpb-6,
rpc-2, rpl-11.1, rpl-13, rpl-17, rpl-18, rpl-22, rpl-23, rpl-23A.1, rpl-34, rpl-36A, rpl-37.1, rpl-37.2, rpl-39, rpl-5, rpl-7A, rpl-8, rpl-9, rplp-0, rplp-2.1, rpoa-12, rps-11, rps-12, rps-15A, rps-17, rps-19,
rps-2, rps-21, rps-24, rps-28, rps-29, rps-5, rrp-8, rrsr-1, ruvb-1, sars-2, sas-4, sas-5, sco-1, set-25, sknr-1, sly-1, smgl-2, smn-1, smo-1, snap-1, snrp-3, spcs-1, spt-5, sqst-5, stn-1,
str-219, sys-1, syx-5, T02H6.11, T07A9.14, T22H9.1, T25G3.3, tag-151, tag-335, tars-1, tln-1, trd-1, tsr-1, uba-2, ubc-7, ubc-9, ufd-1, utp-14, vep-1, vha-1, vha-17, vha-19, vha-2, vha-8, vha-9,
vps-13D, vps-36, vps-4, xpo-1, xrn-1, xrn-2, Y44F5A.1, Y45F10D.7, Y46H3C.4, Y49F6B.2, Y61A9LA.10, Y73B3A.18, Y75B8A.7, Y77E11A.7, Y92H12BL.1, zfh-2, ZK1127.4, ZK1127.5, ZK686.1, ZK686.3

Gene set: cytoplasmic processing body variant WBPhenotype:0001794
